# cerebellum morphogenesis

Organism: Danio rerio
Source: Gene Ontology annotations
Aspect: biological process
Evidence codes: IGI genetic interaction; IMP mutant phenotype

The process in which the anatomical structure of the cerebellum is generated and organized. The cerebellum is the portion of the brain in the back of the head between the cerebrum and the pons. The cerebellum controls balance for walking and standing, modulates the force and range of movement and is involved in the learning of motor skills.

Genes annotated directly (6):
- srpk3 (SRSF protein kinase 3): acts upstream of or within, IMP PMID:39073169
- wnt1 (wingless-type MMTV integration site family, member 1): acts upstream of or within, IMP PMID:18423594
- ptpro (protein tyrosine phosphatase receptor type O): acts upstream of or within, IMP PMID:23361036
- hgfa (hepatocyte growth factor a): acts upstream of or within, IGI with ZFIN:ZDB-MRPHLNO-100420-3, ZFIN:ZDB-MRPHLNO-100420-4 PMID:19732764
- smo (smoothened, frizzled class receptor): acts upstream of or within, IMP PMID:18423594
- roraa (RAR-related orphan receptor A, paralog a): acts upstream of or within, IMP PMID:29656859

Further genes annotated to more specific terms (12):
atoh1c reln atg4da stub1 fgf8a rbm7 atxn7 coq8b prdm13 lhx1a agtpbp1 cfdp1

Identifier: GO:0021587
Parent terms: is a anatomical structure morphogenesis; part of cerebellum development; part of hindbrain morphogenesis
Child terms with annotated genes: cerebellum formation (1); cerebellar cortex morphogenesis (12)
